RARB 24833708 ChIP-Seq LIVER Mouse
Mus musculus, Enrichr library ChEA 2022

Study: PMID:24833708
Set type: target genes near binding peaks of a transcription factor in ChIP experiments
Resource: https://maayanlab.cloud/chea3/

Genes (1423):
A1cf, Aaas, Aanat, Aard, Aarsd1, Aatk, Abhd10, Abhd4, Abi1, Abt1, Acad8, Acap2, Acbd4, Acly, Acp5, Acr, Acsbg2, Acsl5, Acsm3, Acta1, Acta2, Actn4, Acy3, Adam12, Adam17,
Adamts2, Adamtsl2, Adap1, Adap2, Adipoq, Aebp1, Aebp2, Agbl5, Agl, Agmat, Agpat2, Agrn, Aifm3, Aip, Ak1, Ak3, Akap8l, Akirin1, Alcam, Aldh1a1, Aldh1a3, Aldob, Alg1, Alg3, Alg6,
Alk, Alox12b, Aloxe3, Alpl, Ambn, Amh, Amhr2, Amn1, Amt, Angpt4, Angptl4, Ank2, Ankdd1b, Ankfy1, Ankrd16, Ankrd34b, Ankrd39, Ankrd48, Anks3, Ankzf1, Anln, Anxa2, Anxa9, Ap1b1, Ap1g2,
Apc2, Apeh, Hap1, Apoh, Apol6, Aptx, Arfgap2, Arfip2, Arhgap18, Arhgap23, Arhgdia, Arhgef11, Arhgef2, Arid5a, Ark2c, Arl15, Arl4c, Arl4d, Armc9, Arpc2, Arsg, Art4, Arvcf, Asah2, Asb1,
Asgr2, Ash1l, Aspa, Aspscr1, Atad1, Atf4, Atf7ip, Atg2a, Atl2, Atn1, Atp13a1, Atp1b2, Atp2a2, Atp6v1b2, Atp6v1e2, Atp8b3, Atxn2, Atxn7l2, Atxn7l3, Aurkb, Avpr1b, B3galt6, Baat, Bahcc1, Bambi,
Banf1, Bbc3, Bbs1, Bbx, Bcas3, Bcl10, Bcl2l1, Bcl6, Bcl9l, Bdh1, Bfar, Bhlhe41, Birc2, Blmh, Bmp3, Bmp8a, Bnip1, Bop1, Brd2, Brwd3, Bsdc1, Bsn, Btbd2, Btg1, Btn1a1,
Btn2a2, Bzw1, C1d, C1ql4, C1qtnf1, C1rl, C1s1, C3ar1, Cacna1h, Cacna2d2, Cacng1, Cacng7, Cadm4, Cald1, Carhsp1, Carns1, Casp14, Cbfb, Cblb, Cbr1, Cbx6, Ccar1, Ccdc117, Ccdc121, Ccdc126,
Ccdc134, Ccdc136, Ccdc142, Ccdc148, Ccdc24, Ccdc3, Ccdc40, Ccdc43, Ccdc50, Ccdc57, Ccdc74a, Ccdc88c, Ccdc89, Ccdc9, Ccl1, Ccl19, Ccl24, Ccl4, Ccm2, Ccna2, Ccnyl1, Ccr8, Cd160, Cd248, Cd27,
Cd302, Cd320, Cd40, Cd7, Cdc14b, Cdc37, Cdc37l1, Cdc42ep2, Cdc45, Cdc5l, Cdc6, Cdca7, Cdcp1, Cdh16, Cdk2ap2, Cdk3, Cdk5rap3, Cdk9, Cebpd, Celsr1, Cenpo, Cep68, CES3, Cfap184, Cfb,
Cggbp1, Chadl, Chaf1b, Chdh, Chmp1a, Chrm1, Chrna7, Chrne, Chst1, Chst5, Chtf18, Cimap1b, Cimip2b, Clcn2, Clcn7, Cldn14, Cldnd1, Clec10a, Clec16a, Clec3a, Clrn1, Cmtm7, Cndp2, Cnga3, Cnih2,
Cnnm1, Ccr4, Cnpy2, Cnpy3, Cnrip1, Cntfr, Cog3, Col18a1, Col20a1, Col6a6, Commd5, Cops7a, Cox10, Cox11, Cox7a1, Cox7a2, Cox7c, Cplx2, Cpm, Cpne9, Cpox, Cpped1, Cpsf7, Crat, Creb3,
Crk, Crkl, Crtac1, Crym, Cryzl1, Cs, Csf3, Csnk1a1, Csrnp1, Cst3, Ctcfl, Ctnna3, Cul2, Cul3, Cul9, Cux1, Cux2, Cwc25, Cxcl2, Cxcr1, Cxcr6, Cyb5d2, Cyp2r1, Cyp2w1, Cyth4,
Daglb, Dazap2, Dbn1, Dcaf15, Dcaf5, Dcakd, Dcst1, Dctn4, Ddi2, Ddo, Ddost, Ddr1, Ddt, Ddx6, Def6, Dek, Dexi, Dgat1, Dgcr2, Dgcr8, Dguok, Dhdds, Dhx35, Dhx8, Dlg1,
Dlgap4, Dlk1, Dlk2, Dmrtc2, Dmwd, Dnaja3, Dnajb11, Dnajb2, Dnajb5, Dnajc13, Dnajc21, Dnajc22, Dnajc27, Dnajc30, Dnmt3l, Dnpep, Dpf1, Dpm2, Dpp7, Dpy19l4, Drc2, Dusp5, Dusp7, Dvl3, Dync1i2,
Dyrk1b, Dyrk3, Dytn, Eaf2, Eapp, Edc3, Edem1, Eef1g, Eeig1, Efna1, Efnb2, Efnb3, Egr1, Egr2, Lbp, Eif2b4, Eif2b5, Eif3a, Eif3c, Eif3i, Eif4a2, Eif4a3, Eif4enif1, Eif4g1, Eif4h,
Eif5a2, Ell3, Emilin2, Emx1, Enox1, Ensa, Entpd8, Ep300, Hlf, Epha2, Ephb3, Ephb4, Ephx3, Eral1, Ercc5, Ergic1, Erlin1, Esd, Espl1, Etv4, Etv5, Evi2b, Exoc3, Exog, Exosc10,
Exosc6, Ezh1, F2r, Fabp5, Fads6, Fahd2a, Fam167b, Fam174b, Fam181b, Fam193a, Fam20b, Fam43a, Fancg, Farsb, Fasn, Fbf1, Fbln1, Fbln2, Fbln7, Fbp2, Fbxl16, Fbxl2, Fbxo16, Fbxo36, Fbxo41,
Fbxo42, Fbxo45, Fbxo47, Fbxw5, Fev, Fgf20, Fgf7, Fgfr1op2, Fgfr2, Fgl2, Fgr, Fkbp2, Fkbp5, Flii, Flnc, Fmnl1, Foxk1, Frem2, Frs2, Fyttd1, Fzd2, Fzd5, Fzd8, G6pc2, Gaa,
Gabpa, Gabpb2, Gadd45b, Galntl5, Galr3, Gar1, Gata4, Gata5, Gatad1, Gbe1, Gbp6, Gbx1, Gcnt2, Gdi2, Gemin4, Get4, Gfod1, Ggcx, Ggt5, Gimap5, Gimap7, Gimap8, Gipr, Gja8, Gjb2,
Glce, Gle1, Glis2, Glp1r, Glra3, Glyr1, Gmcl1, Gnai2, Gnai3, Gnal, Gnat3, Gnb1, Gnb1l, Gnb2, Gnl1, Gnl2, Gp1ba, Gp1bb, Gpat2, Gpatch8, Gpr161, Gpr179, Gpr62, Gpr63, Gpr87,
Gpx6, Grb2, Grina, Grm6, Grn, Gsk3a, Gsk3b, Gspt1, Gsta3, Gstm3, Gtf2e1, Gtf2h4, Gtpbp10, Gtpbp4, Gtpbp8, Gtsf1, Gzmb, Haghl, Hbegf, Hbq1a, Hcn1, Hcrt, Hcrtr1, Hdac5, Hectd2,
Hecw1, Hecw2, Hes1, Hey1, Hic2, Higd2a, Hinfp, Hipk1, Hipk4, Hltf, Hmgxb3, Hnrnph3, Hnrnpm, Hp1bp3, Hs3st6, Hsd11b1, Hsd17b1, Hsd17b2, Hsd3b2, Hsf5, Hspa13, Hspa9, Htr3a, Htr5a, Hus1,
Hvcn1, Hyi, Iah1, Ica1l, Idi1, Ifit1, Ifnar2, Ift57, Ift70b, Igfals, Igfbp2, Igfbp4, Ikzf4, Il13, Il17rc, Il1a, Il1rap, Il22ra1, Il4, Il7, Ilkap, Impa2, Ina, Ing1, Ino80b,
Inpp4a, Inpp4b, Inpp5j, Inpp5k, Insl6, Ints3, Ip6k1, Irf6, Irs1, Irs2, Itgb1bp1, Itgb3, Itgb4, Itgb7, Itih2, Itih5, Itpk1, Itpripl2, Kat5, Kbtbd3, Kbtbd4, Kcnc2, Kcnj12, Kcnj4, Kcnj8,
Kcns1, Kctd20, Kdm2a, Kdm3b, Kdm4b, Khk, Kif11, Kif15, Kif2c, Klc1, Klf16, Klhdc8a, Klhl12, Klhl24, Klkb1, Kri1, Krt24, Krt39, Krt40, Krt7, Ky, L1td1, L2hgdh, Larp4b, Lbx2,
Lcmt1, Ldhb, Lect2, Lefty2, Leng1, Lepr, Leprotl1, Letmd1, Lgals3bp, Lgals9, Lima1, Limk1, Limk2, Lin28a, Lipg, Litaf, Lix1l, Lman1l, Lmbrd1, Lmbrd2, Lmf2, Lonp1, Lpcat1, Lpcat2, Lpin1,
Lpp, Lrrn4, Lrfn1, Lrig1, Lrp1, Lrp10, Lrp6, Lrrc14b, Lrrc15, Lrrc32, Lrrc42, Lrrc58, Lrrc9, Lrrn4cl, Lsm2, Ltbp4, Lypla1, Lyrm1, Lztr1, Mamdc4, Map2k1, Map2k2, Map2k6, Map3k11, Map3k3,
Map3k8, Gck, Mapk15, Mapk1ip1l, Marcksl1, Mast3, Mat2a, Matn4, Mbip, Mboat7, Mccc2, Mcm10, Mcm4, Mdm2, Med15, Med24, Men1, Mettl14, Mettl5, Mex3a, Mex3d, Mff, Mfhas1, Mgat4b, Mib1,
Mical3, Mis12, Mixl1, Mknk1, Mks1, Mlycd, Mmp19, Mmp25, Mmp28, Mmp9, Mns1, Mnt, Moap1, Mon2, Morc3, Mov10l1, Mpo, Mpv17, Mreg, Mrpl11, Mrpl22, Mrpl39, Mrpl40, Mrpl43, Mrpl44,
Mrpl51, Mrpl52, Mrps10, Mrps18a, Mrps28, Msh2, Msto1, Mtap, Mtch1, Mtmr4, Mtmr9, Mtnr1a, Mtss1, Mul1, Mx2, Mxd3, Mxd4, Mxi1, Mybphl, Myh4, Myh8, Myl2, Myl6b, Myo1c, Myo1g,
Myoz2, Myt1, Naa15, Naa25, Naa50, Nanos2, Nans, Nbeal1, Ncoa5, Ndufa6, Ndufb4, Ndufs8, Ndufv3, Nefh, Nek5, Neto2, Neurod2, Nfe2, Nfib, Ngdn, Ngfr, Nhej1, Nhlrc1, Nhlrc2, Nif3l1,
Ninj2, Nkx2-2, Nkx2-3, Nkx2-5, Nkx3-1, Nlk, Nmur1, Nolc1, Nop16, Noto, Notum, Noxa1, Npb, Npdc1, Npr1, Npy2r, Npy5r, Nqo2, Nr2f6, Tec, Sf1, Nr5a2, Nr6a1, Nrbp2, Nrip1,
Nrp2, Nsun3, Nt5m, Ntn3, Nudt16l1, Nudt6, Nup107, Nup210l, Nup85, Nxf1, Oas2, Obscn, Omd, Onecut3, Ooep, Orm1, Ormdl2, Ormdl3, Osbpl7, Osgin2, Ostc, Otor, P2rx2, P4ha2, P4hb,
Pa2g4, Pacs1, Pacsin1, Paf1, Paip2b, Pak6, Panx2, Pag1, Park7, Parp10, Parp14, Parvg, Pate4, Pax7, Pax8, Pbxip1, Pcbp1, Pcdhga8, Pcdhgc3, Pcolce, Pcolce2, Pcyt1a, Pdcd6, Pdcd7, Pde5a,
Pde6g, Pde7a, Pde9a, Pdia5, Pdk4, Pdlim1, Pdlim2, Pdxdc1, Pebp4, Peli1, Peli3, Pfas, Pfdn4, Pgam1, Pgam2, Pgap1, Pgap3, Pgc, Pgs1, Phb2, Phf12, Phf2, Phgr1, Phldb3, Phyhd1,
Pias3, Pick1, Pif1, Pigo, Pin1, Pip4k2b, Pip5k1c, Pitrm1, Pkd1l2, Pkdrej, Pla2g3, Pla2g5, Plac9, Plaur, Plcb2, Plcb3, Plce1, Plcxd2, Plekhg2, Plekhg6, Plekhh1, Plekhn1, Plin5, Plk3, Plk5,
Plscr3, Plxnc1, Pm20d1, Pmepa1, Pms1, Pmvk, Pnkd, Pnma1, Pnpla6, Polg, Polm, Poln, Rpa2, Polr1c, Polr1d, Polr2g, Polr3k, Pomgnt1, Pon3, Pou5f2, Pou6f1, Pphln1, Ppib, Ppil1, Ppip5k1,
Ppp1r2, Ppp1r3c, Ppp2ca, Ppp2r1b, Ppp2r5b, Pprc1, Prdm16, Prdm9, Prdx5, Prelid1, Prim2, Prkacb, Prkag1, Proca1, Procr, Prodh, Prox1, Proz, Prpf3, Prph, Prpsap2, Prr15l, Prss27, Prss38, Psapl1,
Psd, Psd3, Psmb4, Psmc3ip, Psmc4, Psmd2, Psme3, Psors1c2, Ptbp1, Ptgdr, Ptgis, Ptgs1, Ptpn3, Ptpn7, Ptprn2, Ptprs, Puf60, Pxt1, Pycr1, Pyy, Pzp2, Qrfp, Qtrt1, R3hcc1, Rab10,
Rab18, Rab1b, Rab20, Rab24, Rab26, Rab44, Rabac1, Rabep1, Rac2, Rad52, Rad54l2, Rai1, Raly, Ranbp3, Rangap1, Rarg, Rasa3, Rasgef1c, Rasgrp1, Rasgrp2, Rassf3, Rassf8, Raver1, Rbbp4, Rbm15b,
Rbm3, Rbm39, Rbm4, Rbm4b, Rbm5, Rbms1, Rbms2, Rbp3, Rbx1, Rcc1, Pan2, Rel, Rela, Rem2, Retnlb, Rfc2, Rfx5, Rgl3, Rgs4, Rhbg, Rhobtb2, Rhoj, Rhot2, Rin1, Ripply3,
Rnf103, Rnf112, Rnf135, Rnf151, Rnf157, Rnf19b, Rnf215, Rnf43, Rnft2, Rngtt, Robo4, Rock1, Rogdi, Ror2, Rpl10a, Rpl19, Rpl27, Rpl36, Rpp40, Rprd2, Rps26, Rps28, Rps6ka4, Rps6ka5, Rpusd1,
Rpusd2, Rrad, Rrn3, Rsl1d1, Rsl24d1, Rsph9, Rtn4rl2, Rundc3a, Rwdd2b, Ryk, Ryr1, S100a8, Sack1g, Sack1h, Sar1a, Satb1, Sbk2, Scamp4, Scara5, Scg5, Scn2b, Scn4a, Scnm1, Scnn1a, Scrib,
Scrt1, Scube1, Sdf4, Sdha, Sdhaf1, Sdr42e1, Sec14l3, Sec22a, Sec61a1, Sec63, Sema3f, Sema4g, Sema6b, Senp2, Senp5, Senp7, Serac1, Serinc3, Serinc5, Spic, Serpind1, Sesn1, Setd4, Setdb1, Sf3b1,
Sft2d3, Sgpp1, Spp1, Sh2d4a, Sh3bgrl2, Sh3gl1, Sh3pxd2a, Shc2, Shisa5, Shpk, Sil1, Sin3a, Sirt7, Sit1, Six5, Skil, Slc12a9, Slc16a1, Slc16a11, Slc16a3, Slc16a5, Slc16a6, Slc16a7, Slc17a9, Rfc1, Slc1a6,
Slc22a5, Slc25a1, Slc25a19, Slc25a20, Slc25a28, Slc25a33, Slc25a43, Slc26a11, Slc26a2, Slc29a4, Slc2a12, Slc2a4, Slc31a1, Slc38a8, Slc39a1, Slc39a13, Slc39a8, Slc43a1, Slc43a2, Slc44a4, Slc4a1, Rft1, Slc61a1, Slc6a13, Lat2,
Slfn5, Smagp, Smarca4, Smarcc2, Smg5, Smpdl3b, Smtnl1, Smtnl2, Smu1, Smyd5, Snap29, Snapin, Snn, Snrpa, Snx16, Snx4, Socs3, Sorcs2, Sort1, Sox12, Sp7, Spag5, Spata2, Spata24, Spocd1,
Spred3, Sqle, Srcin1, Srebf1, Srgap1, Srgap2, Srp14, Srp68, Srrt, Srxn1, Ssbp3, Ssh1, St3gal1, St8sia2, Stag1, Stat6, Stk11ip, Stk16, Stk31, Stoml2, Stxbp1, Sulf2, Supt16, Suv39h1, Syde2,
Sync, Synpo, Syt17, Syt2, Syt5, Syvn1, Tacr2, Tada3, Taf7, Tarbp2, Tbc1d10a, Tbc1d16, Tbc1d2b, Tbc1d8, Tbca, Tbcb, Tbl1xr1, Tbl3, Tbpl1, Tbx21, Tbx3, Tcf20, Tcf3, Tcf7, Tchp,
Tead3, Tectb, Tekt3, Terf2ip, Tert, Tfb1m, Tff3, Tfrc, Thada, Thap7, Themis, Thoc3, Thpo, Thtpa, Ticam2, Timeless, Timm13, Timm22, Timp2, Tjp3, Tle2, Tle6, Tlk1, Tlr5, Tlr9,
Tmc4, Tmcc3, Tmed1, Tmed9, Tmem102, Tmem106a, Tmem120b, Tmem123, Tmem132a, Tmem145, Tmem150a, Tmem151b, Tmem186, Tmem198, Tmem216, Tmem229b, Tmem232, Tmem26, Tmem39a, Tmem50b, Tmem70, Tmem79, Tmod2, Tmod3, Tmub2,
Tnfaip8l1, Tnfrsf8, Tnip2, Tns3, Tns4, Tob1, Top3a, Top3b, Topors, Tor1b, Tpm2, Tra2a, Tra2b, Traf1, Traf4, Traf7, Trafd1, Tram2, Trerf1, Trim25, Trim29, Trim69, Trim8, Trmt6, Trnp1,
Trpm7, Trpv1, Tsc22d1, Tsen54, Tspan1, Tspan10, Tspan15, Tspan8, Tspyl4, Tssk6, Ttc23l, Ttc29, Ttc38, Ttc8, Ttc9b, Ttc9c, Ttll11, Ttll3, Ttll9, Tuba1b, Tuba4a, Tubb2b, Twist2, Txlna, Txnip,
Txnrd3, U2af2, Uap1, Uap1l1, Uba7, Ube2j2, Ube4a, Ubn2, Ubxn1, Ubxn2a, Uckl1, Uhmk1, Ulk3, Upf1, Upf3a, Upk2, Upk3b, Uqcrc1, Uqcrc2, Ush1g, Usp12, Usp14, Usp30, Usp37, Usp7,
Vamp2, Vamp8, Vat1l, Vcam1, Vcl, Vegfa, Vgf, Vma12, Vpreb3, Vps13b, Vps18, Vps37b, Vrk3, Vstm2l, Vwa1, Vwce, Wdfy1, Wdr13, Wdr37, Wdr54, Wdr89, Wdr91, Wfdc11, Wfdc13, Whr1,
Whrn, Wipf2, Wipi1, Wnk4, Wnt1, Wnt6, Wtap, Wtip, Xbp1, Xirp1, Xkr9, Xpot, Xrn1, Xtbd1, Yif1a, Yipf1, Ypel2, Ypel4, Ywhaq, Zbtb10, Zbtb16, Zbtb37, Zbtb38, Zbtb4, Zbtb40,
Zbtb7a, Zbtb7b, Zbtb8a, Zc3h12a, Zc3h12c, Zdhhc13, Zdhhc14, Zfand2b, Zfand3, Zfhx4, Pex1, Zfp37, Zfyve16, Zglp1, Zhx1, Zhx3, Zmiz2, Zscan12, Zscan5b, Zswim4, Zswim5, Zxdc
